Organism: Mus musculus
Source: Gene Ontology annotations
Aspect: biological process
Evidence codes: IDA direct assay; IEA electronic annotation; IMP mutant phenotype; ISO sequence orthology; ISS sequence or structural similarity

Genes annotated directly (6):
- Ccno (cyclin O): involved in, ISS; IEA; ISO
- Gmnc (geminin coiled-coil domain containing): acts upstream of or within, IMP (occurs in brain) PMID:26933123; IMP PMID:26933123
- Ttc8 (tetratricopeptide repeat domain 8): acts upstream of or within, IMP (occurs in ependymal cell; occurs in brain ventricle) PMID:25605782
- E2f4 (E2F transcription factor 4): involved in, ISS
- Deup1 (deuterosome assembly protein 1): involved in, IDA PMID:24240477
- Mcidas: involved in, ISS

Further genes annotated to more specific terms (5):
Ccdc78 Cep63 Plk4 Nfib Cep152

GO term: multi-ciliated epithelial cell differentiation
The process in which a relatively unspecialized cell acquires the specialized features of a multi-ciliated epithelial cell.
Identifier: GO:1903251
Parent terms: is a columnar/cuboidal epithelial cell differentiation
Child terms with annotated genes: lung ciliated cell differentiation (1); de novo centriole assembly involved in multi-ciliated epithelial cell differentiation (5)
